Structure: maxillary process mesenchyme
Species: Mus musculus
Database: Alliance of Genome Resources curated wild-type expression
Identifier: EMAPA:17361
Parent terms: is a oral region mesenchyme; part of maxillary process; part of facial prominence mesenchyme
Aspect: anatomical structure

Genes expressed here (64):
- Evi5 (ecotropic viral integration site 5): (TS19, RT-PCR) PMID:33013468
- Smad1 (SMAD family member 1): (TS21, immunohistochemistry) PMID:20727875
- Msx2 (msh homeobox 2): (TS20, RNA in situ) PMID:8101167
- Fras1 (Fraser extracellular matrix complex subunit 1): (TS19, RT-PCR) PMID:36495293
- Runx2 (runt related transcription factor 2): (TS20, RNA in situ) PMID:19783797; (TS21, immunohistochemistry) PMID:25382630
- Pax9 (paired box 9): (TS19, RNA in situ) PMID:9244299
- Frzb (frizzled-related protein): (TS20, RNA in situ) PMID:9671940; (TS20, RNA in situ) PMID:30256452
- Exoc1 (exocyst complex component 1): (TS19, RT-PCR) PMID:33013468
- Bmp2 (bone morphogenetic protein 2): (TS21, RNA in situ) PMID:20727875
- Wnt5a (WNT family member 5A): (TS19, RNA in situ) PMID:10415363; (TS20, RNA in situ) PMID:19608221
- Osr2 (odd-skipped related 2): (TS20, RNA in situ) PMID:11520675
- Fgfr1 (fibroblast growth factor receptor 1): (TS20, RNA in situ) PMID:1321062
- Smo (smoothened, frizzled class receptor): (TS20, immunohistochemistry) PMID:21859383; (TS20, RNA in situ) PMID:21859383
- Id3 (inhibitor of DNA binding 3): (TS20, western) PMID:19349107
- Dmp1 (dentin matrix protein 1): (TS20, immunohistochemistry) PMID:25978185
- Nog (noggin): (TS19, knock-in reporter) PMID:22302143
- Maob (monoamine oxidase B): (TS19, RNA in situ) PMID:12900932; (TS20, RNA in situ) PMID:12900932
- Id4 (inhibitor of DNA binding 4): (TS20, western) PMID:19349107
- Frem1 (Fras1 related extracellular matrix protein 1): (TS19, RNA in situ) PMID:36495293; (TS19, RT-PCR) PMID:36495293
- Id1 (inhibitor of DNA binding 1, HLH protein): (TS20, western) PMID:19349107; (TS20, RNA in situ) PMID:7637581
- Efna5 (ephrin A5): (TS20, RNA in situ) PMID:10781950
- Dmd (dystrophin, muscular dystrophy): (TS20, RNA in situ) PMID:7987307
- Ocrl (OCRL, inositol polyphosphate-5-phosphatase): (TS19, RT-PCR) PMID:33013468
- Inhba (inhibin beta-A): (TS20, RNA in situ) PMID:11714685
- Tmem26 (transmembrane protein 26): (TS19, RNA in situ) PMID:21980401
- Shox2 (SHOX homeobox 2): (TS20, RNA in situ) PMID:9466998
- Spry2 (sprouty RTK signaling antagonist 2): (TS20, RNA in situ) PMID:17693063
- Mdk (midkine): (TS19, RNA in situ) PMID:7698992
- Scx (scleraxis scleraxis bHLH transcription factor): (TS20, RNA in situ) PMID:19198652
- Lmo4 (LIM domain only 4): (TS19, RNA in situ) PMID:9736723
- Smad9 (SMAD family member 9): (TS21, immunohistochemistry) PMID:20727875
- Enah (ENAH actin regulator): (TS19, RNA in situ) PMID:33013468
- Reln (reelin): (TS20, RNA in situ) PMID:9337136
- Zeb1 (zinc finger E-box binding homeobox 1): (TS19, knock-in reporter) PMID:16598713
- Limk1 (LIM domain kinase 1): (TS20, immunohistochemistry) PMID:21167960
- Plod2 (procollagen lysine, 2-oxoglutarate 5-dioxygenase 2): (TS19, RT-PCR) PMID:33013468
- Spry4 (sprouty RTK signaling antagonist 4): (TS19, RNA in situ) PMID:10330503
- Msx1 (msh homeobox 1): (TS20, RNA in situ) PMID:1680043; (TS20, RNA in situ) PMID:1358591; 2 more
- Erbb4 (erb-b2 receptor tyrosine kinase 4): (TS20, immunohistochemistry) PMID:9563567
- Prrx1 (paired related homeobox 1): (TS20, immunohistochemistry) PMID:11747080
- Lrrfip2 (leucine rich repeat (in FLII) interacting protein 2): (TS19, RT-PCR) PMID:33013468
- Postn (periostin, osteoblast specific factor): (TS20, RT-PCR) PMID:33013468
- Map2 (microtubule-associated protein 2): (TS19, RT-PCR) PMID:33013468
- Lef1 (lymphoid enhancer binding factor 1): (TS19, RT-PCR) PMID:33013468
- Syne2 (spectrin repeat containing, nuclear envelope 2): (TS19, RT-PCR) PMID:33013468
- Foxd3 (forkhead box D3): (TS19, RNA in situ) PMID:15366017
- Dkk1 (dickkopf WNT signaling pathway inhibitor 1): (TS19, RNA in situ) PMID:15615879; (TS20, RNA in situ) PMID:20144607
- Tbx2 (T-box 2): (TS19, RNA in situ) PMID:8853987
- Pdgfc (platelet-derived growth factor, C polypeptide): (TS20, immunohistochemistry) PMID:11744381
- Id2 (inhibitor of DNA binding 2): (TS20, RNA in situ) PMID:7637581; (TS20, western) PMID:19349107
- Smad5 (SMAD family member 5): (TS21, immunohistochemistry) PMID:20727875
- Itgb5 (integrin beta 5): (TS20, RNA in situ) PMID:7848840
- Phactr4 (phosphatase and actin regulator 4): (TS19, RT-PCR) PMID:33013468
- Alcam (activated leukocyte cell adhesion molecule): (TS20, RNA in situ) PMID:12799069
- Bmp4 (bone morphogenetic protein 4): (TS20, RNA in situ) PMID:7577436; (TS20, RNA in situ) PMID:10704389; 1 more
- Tbx3 (T-box 3): (TS19, RNA in situ) PMID:8853987
- Frem2 (Fras1 related extracellular matrix protein 2): (TS19, RT-PCR) PMID:36495293
- Satb2 (special AT-rich sequence binding protein 2): (TS19, RNA in situ) PMID:16960803; (TS19, RNA in situ) PMID:21089028
- Dipk2a (divergent protein kinase domain 2A): (TS20, RNA in situ) PMID:18651652
- Sdc1 (syndecan 1): (TS19, immunohistochemistry) PMID:2015796; (TS20, immunohistochemistry) PMID:2015796
- Sp7 (Sp7 transcription factor 7): (TS20, RNA in situ) PMID:19783797
- Sfrp2 (secreted frizzled-related protein 2): (TS19, RNA in situ) PMID:9739103; (TS19, RNA in situ) PMID:10415363
- Numa1 (nuclear mitotic apparatus protein 1): (TS19, RT-PCR) PMID:33013468
- Fgf10 (fibroblast growth factor 10): (TS20, RNA in situ) PMID:12615071; (TS21, RNA in situ) PMID:12615071
